# arginine metabolic process

Organism: Schizosaccharomyces pombe
Source: Gene Ontology annotations
Aspect: biological process
Evidence codes: IBA biological aspect of ancestor; IEA electronic annotation

The chemical reactions and pathways involving arginine, 2-amino-5-(carbamimidamido)pentanoic acid.

Genes annotated directly (3):
- arg1 (acetylornithine aminotransferase): involved in, IEA
- aru1 (arginase Aru1): involved in, IEA; IBA
- car1 (arginase Car1): involved in, IEA; IBA

Further genes annotated to more specific terms (10):
- arg12 (argininosuccinate synthase)
- car2 (ornithine transaminase Car2)
- arg11 (N-acetyl-gamma-glutamyl-phosphate reductase/acetylglutamate kinase)
- arg5 (arginine specific carbamoyl-phosphate synthase subunit Arg5)
- arg41 (argininosuccinate lyase)
- aga1 (glutamate N-acetyltransferase)
- arg3 (ornithine carbamoyltransferase Arg3)
- arg4 (arginine specific carbamoyl-phosphate synthase Arg4)
- arg6 (acetylglutamate synthase Arg6)
- arg7 (argininosuccinate lyase)

Identifier: GO:0006525
Synonyms: arginine metabolism
Parent terms: is a amino acid metabolic process; is a carboxylic acid metabolic process
Child terms with annotated genes: L-arginine biosynthetic process (10); L-arginine catabolic process (3)
